# ubiquitin-protein transferase regulator activity

Organism: Bos taurus
Source: Gene Ontology annotations
Aspect: molecular function
Evidence codes: IEA electronic annotation

Binds to and modulates the activity of a ubiquitin-protein transferase, an enzyme that catalyzes the covalent attachment of ubiquitin to lysine in a substrate protein.

Genes annotated directly (2):
- TRIB2 (tribbles pseudokinase 2): enables, IEA
- TRIB3 (tribbles pseudokinase 3): enables, IEA

Further genes annotated to more specific terms (18):
BTRC, CDC20B, RPS15, BMI1, ENTREP1, CD83, FBXW7, GLMN, PARK7, RPL37, PEX12, FZR1, RPL23, CDC20, RBCK1, FBXO5, LIMK1, RING1

Identifier: GO:0055106
Parent terms: is a enzyme regulator activity
Child terms with annotated genes: ubiquitin-protein transferase inhibitor activity (8); ubiquitin-protein transferase activator activity (11)
